# GOMF_PHOSPHATIDYLINOSITOL_3_KINASE_INHIBITOR_ACTIVITY

Organism: Mus musculus
Source: MSigDB 2026.2.Mm, GO molecular function

phosphatidylinositol 3-kinase inhibitor activity

Members (7):
Wdr91, Atg14, Wdr81, Rubcn, Trim27, Pik3ip1, Washc1

Exact source: GO:0141039
